SHC-related events triggered by IGF1R
Rattus norvegicus, Reactome, Enrichment Map gene sets

Identifier: R-RNO-2428933.1
Note: members projected from human orthologs

Genes (6):
- Shc1 (SHC adaptor protein 1)
- Igf1r (insulin-like growth factor 1 receptor)
- Sos1 (SOS Ras/Rac guanine nucleotide exchange factor 1)
- Igf2 (insulin-like growth factor 2)
- Igf1 (insulin-like growth factor 1)
- Grb2 (growth factor receptor bound protein 2)
